# MSN4 (stress-responsive transcriptional activator MSN4) (part 1 of 2)

Organism: Saccharomyces cerevisiae
Source: TFLink, small-scale evidence

Targets (126):
- AGP1 (amino acid transporter AGP1): chromatin immunoprecipitation assay,tag visualisation by enzyme assay [Yeastract]; PMID 10590462, 28949295, 24170807
- AHP1 (thioredoxin peroxidase AHP1): array technology/partial DNA sequence identification by hybridization,chromatin immunoprecipitation array,electrophoretic mobility-based method,northern blot [Yeastract]; PMID 12100562, 11401713, 15343339, 24170807, 19503593, 15870279 and 1 more
- ALD2 (aldehyde dehydrogenase (NAD(+)) ALD2): array technology/partial DNA sequence identification by hybridization,chromatin immunoprecipitation assay,electrophoretic mobility-based method,experimental interaction detection,northern blot,reverse transcription pcr,tag visualisation by enzyme assay [Yeastract]; PMID 16926161, 12100562, 10407263, 10722658, 10411744, 12794936 and 6 more
- ALD3 (aldehyde dehydrogenase (NAD(+)) ALD3): array technology/partial DNA sequence identification by hybridization,chromatin immunoprecipitation assay,northern blot,quantitative reverse transcription pcr,reverse transcription pcr,tag visualisation by enzyme assay [Yeastract]; PMID 16926161, 15647283, 10407263, 10722658, 12794936, 22912562 and 8 more
- ALD4 (aldehyde dehydrogenase (NADP(+)) ALD4): array technology/partial DNA sequence identification by hybridization,chromatin immunoprecipitation assay,northern blot,quantitative reverse transcription pcr [Yeastract]; PMID 16926161, 12794936, 18931682, 24170807, 19503593, 28949295 and 1 more
- ALD5 (aldehyde dehydrogenase (NAD(P)(+)) ALD5): array technology/partial DNA sequence identification by hybridization,chromatin immunoprecipitation assay,electrophoretic mobility-based method,experimental interaction detection,northern blot,reverse transcription pcr,tag visualisation by enzyme assay [Yeastract]; PMID 16926161, 12100562, 10407263, 10722658, 10411744, 12794936 and 8 more
- AMS1 (alpha-mannosidase): array technology/partial DNA sequence identification by hybridization,reverse transcription pcr [Yeastract]; PMID 16926161, 24170807, 26947009
- APE2 (metallo-aminopeptidase): tag visualisation by enzyme assay [Yeastract]; PMID 10590462, 24170807
- APE3 (aminopeptidase Y): tag visualisation by enzyme assay [Yeastract]; PMID 10590462, 24170807
- ARA1 (D-arabinose 1-dehydrogenase (NAD(P)(+)) ARA1): array technology/partial DNA sequence identification by hybridization,electrophoretic mobility-based method,experimental interaction detection [Yeastract]; PMID 12100562, 10722658, 10411744, 9495741, 24170807, 18931682
- ARO4 (3-deoxy-7-phosphoheptulonate synthase ARO4): electrophoretic mobility-based method [Yeastract]; PMID 12100562, 24170807
- ATG33 (Atg33p): array technology/partial DNA sequence identification by hybridization,quantitative pcr [Yeastract]; PMID 16926161, 18753408, 24170807
- AUR1 (inositol phosphorylceramide synthase): tag visualisation by enzyme assay [Yeastract]; PMID 24170807, 29215176
- AYR1 (acylglycerone-phosphate reductase): electrophoretic mobility shift assay [Yeastract]; PMID 27637775, 24170807
- BTN2 (Btn2p): array technology/partial DNA sequence identification by hybridization,chromatin immunoprecipitation array,chromatin immunoprecipitation assay,northern blot [Yeastract]; PMID 16926161, 15870279, 15343339, 21749328, 24170807, 18495938 and 1 more
- CCP1 (cytochrome-c peroxidase): array technology/partial DNA sequence identification by hybridization,chromatin immunoprecipitation array,electrophoretic mobility-based method,experimental interaction detection [Yeastract]; PMID 12100562, 10411744, 15343339, 24170807, 19503593
- CDC48 (AAA family ATPase CDC48): electrophoretic mobility-based method [Yeastract]; PMID 12100562, 24170807
- CPA2 (carbamoyl-phosphate synthase (glutamine-hydrolyzing) CPA2): array technology/partial DNA sequence identification by hybridization,electrophoretic mobility-based method [Yeastract]; PMID 19503593, 12100562, 24170807
- CTT1 (catalase T): array technology/partial DNA sequence identification by hybridization,chromatin immunoprecipitation array,electrophoretic mobility-based method,experimental interaction detection,northern blot,reverse transcription pcr [Yeastract]; PMID 16926161, 12100562, 10722658, 29607878, 24170807, 10409737 and 13 more
- DAK1 (dihydroxyacetone kinase): array technology/partial DNA sequence identification by hybridization,experimental interaction detection [Yeastract]; PMID 10722658, 10411744, 24170807, 15870279, 18931682
- DCS2 (5'-(N(7)-methyl 5'-triphosphoguanosine)-(mRNA) diphosphatase): array technology/partial DNA sequence identification by hybridization,chromatin immunoprecipitation array,tag visualisation by enzyme assay [Yeastract]; PMID 19734328, 16709784, 21749328, 24170807, 10590462, 15870279 and 1 more
- DDR2 (Ddr2p): array technology/partial DNA sequence identification by hybridization,chromatin immunoprecipitation array,chromatin immunoprecipitation assay,northern blot,quantitative pcr,tag visualisation by enzyme assay [Yeastract]; PMID 10722658, 15870279, 8641288, 15343339, 24170807, 19503593 and 4 more
- DDR48 (DNA damage-responsive protein 48): array technology/partial DNA sequence identification by hybridization,chromatin immunoprecipitation array,electrophoretic mobility-based method,experimental interaction detection [Yeastract]; PMID 16926161, 19734328, 12100562, 10411744, 15343339, 24170807 and 3 more
- DOG2 (2-deoxyglucose-6-phosphatase): array technology/partial DNA sequence identification by hybridization,tag visualisation by enzyme assay [Yeastract]; PMID 16926161, 10960096, 24170807
- ECI1 (dodecenoyl-CoA isomerase): array technology/partial DNA sequence identification by hybridization,quantitative reverse transcription pcr [Yeastract]; PMID 16926161, 15870279, 28924051, 24170807
- ECM4 (S-glutathionyl-(chloro)hydroquinone reductase): array technology/partial DNA sequence identification by hybridization,northern blot [Yeastract]; PMID 19503593, 16926161, 16936141, 24170807
- ELO1 (fatty acid elongase ELO1): array technology/partial DNA sequence identification by hybridization,chromatin immunoprecipitation assay,quantitative reverse transcription pcr [GTRD,Yeastract]; PMID 19734328, 27924024, 24170807, 28949295, 30507007
- FET3 (ferroxidase FET3): array technology/partial DNA sequence identification by hybridization,enzymatic study,tag visualisation by enzyme assay [Yeastract]; PMID 17553578, 18625204, 21749328, 24170807, 15870279
- FOX2 (bifunctional hydroxyacyl-CoA dehydrogenase/enoyl-CoA hydratase FOX2): array technology/partial DNA sequence identification by hybridization,quantitative reverse transcription pcr [Yeastract]; PMID 16926161, 28924051, 24170807
- FPS1 (Fps1p): tag visualisation by enzyme assay [Yeastract]; PMID 10590462, 24170807
- GAC1 (protein phosphatase regulator GAC1): array technology/partial DNA sequence identification by hybridization,tag visualisation by enzyme assay [Yeastract]; PMID 19734328, 21749328, 24170807, 10590462, 15870279, 18931682
- GAL1 (galactokinase): array technology/partial DNA sequence identification by hybridization,chromatin immunoprecipitation assay,experimental interaction detection [Yeastract]; PMID 28949295, 21749328, 10411744, 24170807
- GDH3 (glutamate dehydrogenase (NADP(+)) GDH3): array technology/partial DNA sequence identification by hybridization,experimental interaction detection [Yeastract]; PMID 19503593, 15870279, 9495741, 24170807
- GLC3 (1,4-alpha-glucan branching enzyme): array technology/partial DNA sequence identification by hybridization,northern blot [Yeastract]; PMID 16926161, 19734328, 22912562, 15870279, 21749328, 24170807 and 2 more
- GLK1 (glucokinase): array technology/partial DNA sequence identification by hybridization,chromatin immunoprecipitation assay,electrophoretic mobility shift assay,electrophoretic mobility-based method,experimental interaction detection,tag visualisation by enzyme assay [Yeastract]; PMID 16926161, 19734328, 12100562, 10411744, 9495741, 18931682 and 6 more
- GLO1 (lactoylglutathione lyase GLO1): array technology/partial DNA sequence identification by hybridization,northern blot,tag visualisation by enzyme assay [Yeastract]; PMID 10722658, 20385592, 9446611, 15300954, 24170807, 15773992 and 1 more
- GOR1 (glyoxylate reductase): array technology/partial DNA sequence identification by hybridization,electrophoretic mobility-based method [Yeastract]; PMID 16926161, 19734328, 12100562, 21749328, 24170807, 19503593 and 3 more
- GPD1 (glycerol-3-phosphate dehydrogenase (NAD(+)) GPD1): array technology/partial DNA sequence identification by hybridization,chromatin immunoprecipitation assay,northern blot [GTRD,Yeastract]; PMID 27924024, 24170807, 18495938, 15773992, 28949295, 10409737 and 1 more
- GPH1 (glycogen phosphorylase): array technology/partial DNA sequence identification by hybridization,tag visualisation by enzyme assay [Yeastract]; PMID 16926161, 19734328, 22912562, 24170807, 10590462, 15870279 and 1 more
- GPP2 (glycerol-1-phosphatase GPP2): array technology/partial DNA sequence identification by hybridization,chromatin immunoprecipitation assay,electrophoretic mobility-based method,experimental interaction detection,northern blot [Yeastract]; PMID 16926161, 12100562, 9495741, 24170807, 19503593, 28949295 and 2 more
- GPX1 (glutathione peroxidase GPX1): array technology/partial DNA sequence identification by hybridization,tag visualisation by enzyme assay,western blot [Yeastract]; PMID 20121702, 22659048, 24170807, 15870279, 18931682
- GRE1 (Gre1p): array technology/partial DNA sequence identification by hybridization,chromatin immunoprecipitation assay,northern blot [Yeastract]; PMID 16926161, 10722658, 23435728, 24170807, 15870279, 10407268 and 1 more
- GRE2 (methylglyoxal reductase (NADPH-dependent) GRE2): array technology/partial DNA sequence identification by hybridization,northern blot [Yeastract]; PMID 16926161, 11401713, 11102521, 24170807, 19503593, 18931682
- GRE3 (trifunctional aldehyde reductase/xylose reductase/glucose 1-dehydrogenase (NADP(+))): array technology/partial DNA sequence identification by hybridization,chromatin immunoprecipitation array,northern blot [Yeastract]; PMID 16926161, 15343339, 24170807, 15773992, 15870279, 10407268 and 1 more
- GRX1 (dithiol glutaredoxin GRX1): array technology/partial DNA sequence identification by hybridization,electrophoretic mobility-based method [Yeastract]; PMID 19734328, 12100562, 11179418, 24170807, 10722658
- GRX6 (glutathione-disulfide reductase GRX6): northern blot [Yeastract]; PMID 18503006, 24170807
- GRX7 (glutathione-disulfide reductase GRX7): northern blot [Yeastract]; PMID 18503006, 24170807
- GSY1 (glycogen (starch) synthase GSY1): array technology/partial DNA sequence identification by hybridization,reverse transcription pcr,tag visualisation by enzyme assay [Yeastract]; PMID 19734328, 12697770, 18270585, 21749328, 24170807, 15870279 and 1 more
- GSY2 (glycogen (starch) synthase GSY2): array technology/partial DNA sequence identification by hybridization,reverse transcription pcr,tag visualisation by enzyme assay [Yeastract]; PMID 10722658, 18270585, 21131516, 9202465, 15221454, 21749328 and 3 more
- GTO1 (omega-class glutathione transferase): array technology/partial DNA sequence identification by hybridization,northern blot [Yeastract]; PMID 16926161, 16936141, 24170807
- GTO3 (omega-class glutathione transferase): array technology/partial DNA sequence identification by hybridization,northern blot [Yeastract]; PMID 16936141, 24170807, 18931682
- GUT2 (glycerol-3-phosphate dehydrogenase): array technology/partial DNA sequence identification by hybridization,tag visualisation by enzyme assay [Yeastract]; PMID 10590462, 24170807, 18931682
- HBT1 (Hbt1p): array technology/partial DNA sequence identification by hybridization,chromatin immunoprecipitation assay,western blot [Yeastract]; PMID 22461145, 16926161, 10722658, 15870279, 24170807, 28949295 and 1 more
- HSP104 (chaperone ATPase HSP104): array technology/partial DNA sequence identification by hybridization,chromatin immunoprecipitation array,chromatin immunoprecipitation assay,electrophoretic mobility-based method,experimental interaction detection,northern blot,reverse transcription pcr [Yeastract]; PMID 16926161, 19734328, 12399584, 12100562, 9495741, 11260469 and 9 more
- HSP12 (lipid-binding protein HSP12): array technology/partial DNA sequence identification by hybridization,chromatin immunoprecipitation assay,electrophoretic mobility-based method,experimental interaction detection,fluorescence-activated cell sorting,northern blot,reverse transcription pcr,tag visualisation by enzyme assay,tag visualisation by fluorescence [Yeastract]; PMID 16926161, 12100562, 19503593, 15053871, 19734328, 26446933 and 15 more
- HSP26 (chaperone protein HSP26): array technology/partial DNA sequence identification by hybridization,chromatin immunoprecipitation array,chromatin immunoprecipitation assay,experimental interaction detection,northern blot,western blot [Yeastract]; PMID 24968058, 16926161, 19734328, 10411744, 12794936, 11260469 and 12 more
- HSP30 (Hsp30p): array technology/partial DNA sequence identification by hybridization,chromatin immunoprecipitation array,northern blot [Yeastract]; PMID 15343339, 11179418, 10641036, 24170807, 19503593
- HSP31 (glutathione-independent methylglyoxalase): array technology/partial DNA sequence identification by hybridization,tag visualisation by enzyme assay [Yeastract]; PMID 10722658, 27984092, 24170807, 19503593, 16710843, 15870279 and 1 more
- HSP42 (heat shock protein HSP42): array technology/partial DNA sequence identification by hybridization,chromatin immunoprecipitation assay,electrophoretic mobility-based method,northern blot [Yeastract]; PMID 16926161, 12100562, 11179418, 21749328, 24170807, 19503593 and 3 more
- HSP60 (chaperone ATPase HSP60): array technology/partial DNA sequence identification by hybridization,electrophoretic mobility-based method [Yeastract]; PMID 12100562, 15870279, 24170807
- HSP78 (chaperone ATPase HSP78): array technology/partial DNA sequence identification by hybridization,chromatin immunoprecipitation array,chromatin immunoprecipitation assay,electrophoretic mobility-based method [Yeastract]; PMID 16926161, 12100562, 15343339, 11179418, 21749328, 24170807 and 1 more
- HXK1 (hexokinase 1): array technology/partial DNA sequence identification by hybridization,chromatin immunoprecipitation assay,experimental interaction detection,quantitative reverse transcription pcr,tag visualisation by enzyme assay [Yeastract]; PMID 16926161, 10411744, 9495741, 21749328, 24170807, 19503593 and 4 more
